Organism: Homo sapiens
Source: Gene Ontology annotations
Aspect: molecular function
Evidence codes: IBA biological aspect of ancestor; IDA direct assay; IEA electronic annotation; ISS sequence or structural similarity; NAS non-traceable author statement; TAS traceable author statement

Genes annotated directly (26):
- CYP1A2 (cytochrome P450 family 1 subfamily A member 2): enables, IDA PMID:15327587; IDA PMID:19651758; TAS; IEA
- CYP1B1 (cytochrome P450 family 1 subfamily B member 1): enables, IDA PMID:15258110; IDA PMID:23821647; TAS; IEA
- CYP26A1 (cytochrome P450 family 26 subfamily A member 1): enables, IEA; IBA
- CYP26B1 (cytochrome P450 family 26 subfamily B member 1): enables, IEA; IBA
- CYP26C1 (cytochrome P450 family 26 subfamily C member 1): enables, IEA; IBA
- CYP2B6 (cytochrome P450 family 2 subfamily B member 6): enables, IDA PMID:19651758; TAS; IEA
- CYP2C18 (cytochrome P450 family 2 subfamily C member 18): enables, TAS PMID:8110777; TAS; IEA
- CYP2C19 (cytochrome P450 family 2 subfamily C member 19): enables, IDA PMID:19651758; TAS PMID:8110777; TAS; IEA
- CYP2C8 (cytochrome P450 family 2 subfamily C member 8): enables, IDA PMID:15766564; IDA PMID:19651758; TAS; IEA
- CYP2C9 (cytochrome P450 family 2 subfamily C member 9): enables, IDA PMID:15766564; IDA PMID:19651758; NAS PMID:2827463; TAS; 1 more
- CYP2D6 (cytochrome P450 family 2 subfamily D member 6 (gene/pseudogene)): enables, IDA PMID:15327587; IDA PMID:19651758; TAS; IEA
- CYP2E1 (cytochrome P450 family 2 subfamily E member 1): enables, IDA PMID:10553002; IDA PMID:19651758; TAS PMID:3233219; TAS; 1 more
- CYP2F1 (cytochrome P450 family 2 subfamily F member 1): enables, TAS PMID:1974816; TAS; IEA
- CYP2S1 (cytochrome P450 family 2 subfamily S member 1): enables, IDA PMID:12711469; IEA
- CYP3A4 (cytochrome P450 family 3 subfamily A member 4): enables, IDA PMID:15327587; TAS PMID:2492107; TAS; IEA; 1 more
- CYP3A43 (cytochrome P450 family 3 subfamily A member 43): enables, TAS; IEA; ISS
- CYP3A5 (cytochrome P450 family 3 subfamily A member 5): enables, TAS PMID:2732228; TAS; IEA; ISS
- CYP3A7 (cytochrome P450 family 3 subfamily A member 7): enables, TAS; IEA; ISS
- CYP4F22 (cytochrome P450 family 4 subfamily F member 22): enables, IDA PMID:26056268; TAS; IEA
- CYP4F3 (cytochrome P450 family 4 subfamily F member 3): enables, TAS PMID:8486631; TAS; IEA
- FMO1 (flavin containing dimethylaniline monoxygenase 1): enables, TAS PMID:1712018; IDA PMID:19262426; IEA
- FMO4 (flavin containing dimethylaniline monoxygenase 4): enables, IDA PMID:8702731; IEA
- FMO5 (flavin containing dimethylaniline monoxygenase 5): enables, IDA PMID:20947616; IDA PMID:26771671; IDA PMID:28783300
- FOXRED2 (FAD dependent oxidoreductase domain containing 2): enables, IBA
- JMJD7 (jumonji domain containing 7): enables, IDA PMID:29915238
- OSGIN1 (oxidative stress induced growth inhibitor 1): enables, IDA (part of regulation of cytokinesis; part of intercellular bridge organization) PMID:38442170

Genes annotated directly: enables, IEA (42):
- COQ6
- COQ7 (coenzyme Q7, hydroxylase)
- CYP11A1 (cytochrome P450 family 11 subfamily A member 1)
- CYP11B1 (cytochrome P450 family 11 subfamily B member 1)
- CYP11B2 (cytochrome P450 family 11 subfamily B member 2)
- CYP17A1 (cytochrome P450 family 17 subfamily A member 1)
- CYP19A1 (cytochrome P450 family 19 subfamily A member 1)
- CYP20A1 (cytochrome P450 family 20 subfamily A member 1)
- CYP21A2 (cytochrome P450 family 21 subfamily A member 2)
- CYP24A1 (cytochrome P450 family 24 subfamily A member 1)
- CYP27A1 (cytochrome P450 family 27 subfamily A member 1)
- CYP27B1 (cytochrome P450 family 27 subfamily B member 1)
- CYP27C1 (cytochrome P450 family 27 subfamily C member 1)
- CYP2A6 (cytochrome P450 family 2 subfamily A member 6)
- CYP2A7 (cytochrome P450 family 2 subfamily A member 7)
- CYP2D7 (cytochrome P450 family 2 subfamily D member 7 (gene/pseudogene))
- CYP2G1P (cytochrome P450 family 2 subfamily G member 1, pseudogene)
- CYP2R1 (cytochrome P450 family 2 subfamily R member 1)
- CYP39A1 (cytochrome P450 family 39 subfamily A member 1)
- CYP46A1 (cytochrome P450 family 46 subfamily A member 1)
- CYP4A22 (cytochrome P450 family 4 subfamily A member 22)
- CYP4V2 (cytochrome P450 family 4 subfamily V member 2)
- CYP4X1 (cytochrome P450 family 4 subfamily X member 1)
- CYP4Z1 (cytochrome P450 family 4 subfamily Z member 1)
- CYP4Z2P (cytochrome P450 family 4 subfamily Z member 2, pseudogene)
- CYP51A1 (cytochrome P450 family 51 subfamily A member 1)
- CYP7A1 (cytochrome P450 family 7 subfamily A member 1)
- CYP7B1 (cytochrome P450 family 7 subfamily B member 1)
- CYP8B1 (cytochrome P450 family 8 subfamily B member 1)
- DBH (dopamine beta-hydroxylase)
- FMO2 (flavin containing dimethylaniline monoxygenase 2)
- FMO6P (flavin containing dimethylaniline monoxygenase 6, pseudogene)
- MICAL1
- MOXD1
- MOXD2P
- PAH (phenylalanine hydroxylase)
- PAM
- PTGIS (prostaglandin I2 synthase)
- TBXAS1 (thromboxane A synthase 1)
- TH (tyrosine hydroxylase)
- TPH1 (tryptophan hydroxylase 1)
- TPH2 (tryptophan hydroxylase 2)

Genes annotated directly: enables, TAS; IEA (11):
- CYP1A1 (cytochrome P450 family 1 subfamily A member 1)
- CYP2A13 (cytochrome P450 family 2 subfamily A member 13)
- CYP2J2 (cytochrome P450 family 2 subfamily J member 2)
- CYP2U1 (cytochrome P450 family 2 subfamily U member 1)
- CYP2W1 (cytochrome P450 family 2 subfamily W member 1)
- CYP4A11 (cytochrome P450 family 4 subfamily A member 11)
- CYP4B1 (cytochrome P450 family 4 subfamily B member 1)
- CYP4F11 (cytochrome P450 family 4 subfamily F member 11)
- CYP4F12 (cytochrome P450 family 4 subfamily F member 12)
- CYP4F2 (cytochrome P450 family 4 subfamily F member 2)
- CYP4F8 (cytochrome P450 family 4 subfamily F member 8)

Further genes annotated to more specific terms (29):
AGMO AKR1C1 AKR1C2 AKR1C3 AKR1C4 AKR1D1 CH25H CMAHP DEGS2 DOHH FA2H FAXDC2 FMO3 HMOX1 HMOX2 KMO MICAL2 MICAL3 MIOX MSMO1 MT-RNR2 NLRP11 NOS1 NOS2 NOS3
PCBD1 SQLE TYR TYRP1

GO term: monooxygenase activity
Catalysis of the incorporation of one atom of molecular oxygen (O2) into the substrate and the reduction of the other atom of O2 to water.
Identifier: GO:0004497
Parent terms: is a oxidoreductase activity
Child terms with annotated genes: catechol oxidase activity (1); coumarin 7-hydroxylase activity (2); arachidonate monooxygenase activity (22); steroid hydroxylase activity (27); retinoic acid 4-hydroxylase activity (10); oxidoreductase activity, acting on paired donors, with incorporation or reduction of molecular oxygen, NAD(P)H as one donor, and incorporation of one atom of oxygen (31); oxidoreductase activity, acting on paired donors, with incorporation or reduction of molecular oxygen, reduced flavin or flavoprotein as one donor, and incorporation of one atom of oxygen (49); oxidoreductase activity, acting on paired donors, with incorporation or reduction of molecular oxygen, reduced iron-sulfur protein as one donor, and incorporation of one atom of oxygen (11); oxidoreductase activity, acting on paired donors, with incorporation or reduction of molecular oxygen, reduced pteridine as one donor, and incorporation of one atom of oxygen (7); oxidoreductase activity, acting on paired donors, with incorporation or reduction of molecular oxygen, reduced ascorbate as one donor, and incorporation of one atom of oxygen (5); oxidoreductase activity, acting on paired donors, with incorporation or reduction of molecular oxygen, another compound as one donor, and incorporation of one atom of oxygen (9); limonene monooxygenase activity (2); deoxyhypusine monooxygenase activity (1); inositol oxygenase activity (1); fatty acid in-chain hydroxylase activity (1); all-trans retinoic acid 18-hydroxylase activity (3); secalciferol 1-monooxygenase activity (1); linoleic acid epoxygenase activity (2); 20-hydroxy-leukotriene B4 omega oxidase activity (2); 20-aldehyde-leukotriene B4 20-monooxygenase activity (2)
